GO term: glutamate decarboxylase activity
Species: Dictyostelium discoideum
Database: Gene Ontology annotations
Description: Catalysis of the reaction: L-glutamate = 4-aminobutanoate + CO2.
Identifier: GO:0004351
Parent terms: is a carboxy-lyase activity
Aspect: molecular function
Evidence codes: IBA biological aspect of ancestor; IEA electronic annotation; ISS sequence or structural similarity

Genes annotated directly (2):
- gadA (glutamate decarboxylase): enables, IEA; ISS; IBA
- gadB (glutamate decarboxylase): enables, IEA; ISS; IBA
